Organism: Mus musculus
Source: Alliance of Genome Resources disease annotations
Evidence codes: IEA electronic annotation

Associated genes (5):
- Pparg (peroxisome proliferator activated receptor gamma): marker via orthology, IEA based on Pparg (Rno)
- Nos1 (nitric oxide synthase 1, neuronal): marker via orthology, IEA based on Nos1 (Rno)
- Slc25a4 (solute carrier family 25 (mitochondrial carrier, adenine nucleotide translocator), member 4): marker via orthology, IEA based on Slc25a4 (Rno)
- Rxra (retinoid X receptor alpha): marker via orthology, IEA based on Rxra (Rno)
- Smad3 (SMAD family member 3): marker via orthology, IEA based on Smad3 (Rno)

Disease: alcoholic cardiomyopathy
Disease of CARDIAC MUSCLE resulting from chronic excessive alcohol consumption. Myocardial damage can be caused by: (1) a toxic effect of alcohol; (2) malnutrition in alcoholics such as THIAMINE DEFICIENCY; or (3) toxic effect of additives in alcoholic beverages such as COBALT. This disease is usually manifested by DYSPNEA and palpitations with CARDIOMEGALY and congestive heart failure (HEART FAILURE).
Identifier: DOID:12935
Synonyms: alcohol-induced heart muscle disease; dilated cardiomyopathy secondary to alcohol
Parent terms: is a extrinsic cardiomyopathy; is a Alcohol-Related Disorders
